Set: PMC8027210-41423 2020 615 MOESM5 ESM.xlsx-CT4- CCR6 RORC-gene RORC
Species: Homo sapiens
Database: Enrichr library Rummagene transcription factors
Study: PMC8027210
Set type: gene sets mined from supplementary tables of open-access papers
Resource: https://rummagene.com/

Genes (298):
TMEM238, CALM1, GSTK1, TRAF3IP3, IL7R, IDS, TNFSF13B, CFAP97, NFKBIA, H4C3, TCEA1, MT-ND3, COTL1, JAK1, CCL3L1, CEMIP2, LMO4, RSRP1, ACTG1, TNFRSF4, ATF3, CD48, TGFB1, RGS1, CCL3,
MGAT4A, MT-ND4, LIMS1, JAML, RSL1D1, BIRC3, RNF166, ATXN7L3B, JUNB, MT-CYB, LY6E, FGFR1OP2, RCBTB2, FTH1, H4C15, CSDE1, EIF3H, SAT1, TCF25, GPBP1, LGALS1, FCN1, HSPA1B, ABO, ITGB7,
S100A9, SUCLG2, RELB, BRD9, CFL1, HMGB1, CASP8AP2, PIK3R1, OSBPL8, H4C11, REXO2, EIF5B, MYADM, LYPD3, NSD1, VPS29, FKBP11, PRMT9, EIF3M, TAF7, SH3BP5, CDKN1A, EIF5AL1, ARID5A, EXOSC8,
ISG20, LYZ, EIF3E, NR4A2, KLHL24, CD55, HNRNPL, MT-ATP6, PAIP2, RHOG, CALHM6, ITGA4, PNISR, S100A4, DUSP4, CD164, CRIP2, GNB1, PREX1, SRSF5, AHNAK, PTAR1, PNRC1, TUBA4A, CDKN2D,
RORA, PSME1, IRF1, HIPK1, FLT3LG, ODF2L, TIMP1, HNRNPA1L2, STMN1, HEXIM1, SRSF6, SAMSN1, PSME2, PIK3IP1, NR4A1, PTPRC, NUCB2, SUMO1, UQCRFS1P1, KLRB1, SATB1, CLEC2D, TENT5C, CALR, TMSB10,
G0S2, DDX39B, PTP4A1, CENPK, H4C14, S100A6, RNF213, GNAS, ATP5PB, SLC2A3, GCC2, MT-ND2, H4C4, SUPT16H, ARGLU1, LTB, H4C12, PPP1CB, S100A11, RIF1, ZC3H7A, GPX1, FCN2, FXYD5, CAPNS1,
TNFAIP3, SORL1, SLC2A14, MT-ND1, IER5L, RUNX3, LBH, HADHA, CDV3, ZBTB7A, XRCC5, MYO1G, JUND, H4C9, REL, CCDC66, FXYD1, AAK1, FLOT1, FHIP2A, ZNF638, LGALS3, FOS, BUB3, EPM2AIP1,
CD14, IFITM1, TTC19, TYROBP, HMGN2, PLK3, CREBZF, ADTRP, PDE4D, EIF4B, ANKRD28, NOP58, BCLAF1, H4C16, PKM, DPP4, YPEL5, TXNIP, ARHGAP45, CAMK4, FGD3, CCL18, STK24, CD82, SSBP1,
PTGER4, H4C8, SRRM1, STT3B, HMGN1, C5AR1, TNRC6C, TMEM123, TRIR, TCF7, CCT3, CMTM6, SH3BGRL3, H4C1, CEP164, EIF5A, LMNA, KHDC4, DDX17, KIF2A, GPR183, GLIPR2, N4BP2L2, EPB41, ZNF281,
EML4, TPR, SGK1, FOSB, MCL1, TMEM156, GMFG, SRSF2, H4C6, BCAS2, TMF1, PLP2, PCMTD2, AREG, GNAI2, FLNA, H4C13, MT-CO2, ESR2, PPBP, SBDS, IK, CTSW, HNRNPA1, H4C5,
ANXA1, FXYD7, ZEB2, ARL14EP, ZNF706, GABPB1, IFITM3, USP10, SULF2, PIM1, GRK6, PIM2, PDE4B, UTS2, TTC14, CEP57, STK17B, S100A8, SERINC5, BTG1, CELF2, EIF3L, H4C2, ZYX, RBM4,
CD37, EEF1D, NR3C1, VIM, ZNF791, PCM1, SHOC2, DECR1, ZSWIM4, ATP5F1C, UQCRFS1, HNRNPA1L3, RGS16, IFITM2, NUCKS1, TMEM259, CRIP1, S100A10, CD74, RBM22, PER1, CCL3L3, PPDPF
